Gene set: KYSE-520
Species: Homo sapiens
Database: Enrichr library DepMap WG CRISPR Screens Broad CellLines 2019
Set type: genes whose CRISPR knockout reduces the fitness of a cancer cell line
Resource: https://depmap.org/

Genes (259):
ARHGAP9, VCPIP1, TAF12, H1-3, PPIAL4A, COA5, ARMC5, MRPS18C, WDR83, TBL1XR1, NBPF15, H2BC12, TREML2, MTERF4, NDUFS1, CDH5, MRPL44, TPBGL, ATP5PO, NIPBL, PAGR1, TUBA3D, PDZK1IP1, PCNT, TRIP12,
PCM1, GPI, ZSWIM7, MRPS30, MRPL23, KMT2D, ZNF688, EP300, DDX39B, AOC3, POLE3, CCP110, LRRC57, TADA1, KLF10, MRPS28, WDTC1, CHD8, UBE2G2, HYDIN, SMAGP, ARID3A, UBE2S, EIF3J, NDUFAF7,
BIRC6, CD2BP2, FDX1, SCTR, OSBP, LYRM2, DTX2, GTF2F1, PYURF, MCM8, TMEM208, GLRX3, TADA2B, GNL1, ZNF335, PGPEP1, MED24, NDUFB3, TRIT1, BMPR1A, ABT1, H2BC10, FZR1, ASF1B, DMAC1,
GATC, CALM1, PPME1, USP32, ZNF20, MRPL58, NDUFA10, KEAP1, SLC2A1, BRIP1, TSC22D2, KIF22, MRPL37, TUBB4A, NDUFA7, USE1, TAF6L, STAMBP, RIF1, NME2, H2AC18, ILK, PHKG1, KAT2A, SLC25A28,
COQ5, PYDC1, PSAT1, LIN54, FTH1, COA6, PPP6R3, SLC39A10, CACNA1G, COX11, H4C12, KRTAP10-9, CDC25A, PSPH, SBK1, EAF1, TRNP1, PTAR1, ZFP57, MYCBP, ZNF728, TUBB4B, UBE2C, GPAT2, DUSP22,
CTDSPL2, SLC16A3, DNMT1, NDUFA5, EXOC2, SUPT20H, PALB2, DPH1, CBLN1, MS4A5, LRRC10B, NDUFS8, CYP27B1, PNISR, LIG3, RAB3A, MAP6, TIGD3, FLOT1, SPAG5, USP17L5, RBX1, LEMD2, PIWIL3, ITGB1,
SLC16A5, PPP2R2A, SNRPA, PSMD9, ASPM, MT2A, TEFM, H1-4, COX19, RHPN1, PUM1, CCNC, NSRP1, MGAT1, PEX1, ARHGEF7, CEP152, NFYA, SAP130, CCDC137, KRT31, SEPTIN9, ALG12, HROB, CPAMD8,
PABIR1, FAM229A, NSUN4, SMARCA4, ZNF469, NDUFC2, VPS52, TWF1, ATP5PB, FIS1, C19orf25, COPS9, ADAR, RFC1, NFATC2IP, CSH2, CREBBP, DPH2, COX6A2, CDK8, RITA1, CNOT7, EIPR1, NPIPB5, CS,
CDC42EP2, SCYL1, C16orf86, UQCC2, ARHGAP29, FRG2C, TVP23C, ATG2A, LTBP3, COG7, TRIP13, BOLA2, SLC16A1, LSM10, SGPP1, SPTSSA, ACTG1, CES4A, FUS, CAND1, CKAP2, VPS54, WDR88, C3orf38, OR1E2,
PIGH, MS4A8, DIDO1, UBE2Z, BATF2, PRP4K, CWC25, USH1G, H2BC3, USP17L12, FBXO11, MED25, PSPC1, ABCG1, SOX10, KLF5, RPUSD4, TRIR, RMND5A, BET1, NDUFB2, MAD2L1BP, KRTAP10-1, CRAMP1, MCM9,
FMNL1, TBP, UBIAD1, SLX9, TAF5L, LIMS1, BRMS1, REXO2, KRTAP5-9
